Organism: Macaca mulatta
Source: Gene Ontology annotations
Aspect: molecular function
Evidence codes: IEA electronic annotation

Genes annotated directly (2):
- EXPH5 (exophilin 5): enables, IEA
- POGLUT2 (protein O-glucosyltransferase 2): enables, IEA

GO term: EGF-domain serine glucosyltransferase activity
Catalysis of the reaction: UDP-alpha-D-glucose + [protein with EGF-like domain]-L-serine = UDP + [protein with EGF-like domain]-3-O-(beta-D-glucosyl)-L-serine.
Identifier: GO:0140561
Parent terms: is a UDP-glucosyltransferase activity
